FCHSD1 (Homo sapiens): relations recorded in curated interaction databases

FCHSD1 interacts with ASAP1 (BioGRID) [PMID 19041431]; CCR1 (BioGRID) [PMID 33961781]; CDK15 (IntAct/BioGRID) [PMID 28514442, 33961781]; DNM2 (BioGRID) [PMID 19041431]; GOT1 (BioGRID) [PMID 33961781]; HSPA1A (BioGRID) [PMID 19041431]; HSPA1B (BioGRID) [PMID 19041431]; HSPA7 (BioGRID) [PMID 19041431]; ITSN2 (BioGRID) [PMID 19041431, 22558309]; LRRK2 (IntAct/BioGRID) [PMID 29513927]; MBNL1 (BioGRID) [PMID 33961781]; MOV10 (BioGRID) [PMID 22658674]; NCKIPSD (IntAct/BioGRID) [PMID 28514442, 33961781]; OR2A4 (BioGRID) [PMID 33961781]; RNF115 (BioGRID) [PMID 33961781]; SBK1 (BioGRID) [PMID 19041431]; SNX33 (BioGRID) [PMID 33961781]; SNX9 (IntAct/BioGRID) [PMID 28514442, 33961781]; SSUH2 (BioGRID) [PMID 33961781]; STX17 (BioGRID) [PMID 33961781]; XRCC6 (BioGRID) [PMID 19041431].